Organism: Homo sapiens
Source: UniBind robust binding sites (part 2 of 8)
Method: ChIP-seq peaks with a well-placed motif match, within 1000 bases of a transcription start site; from most of the collection's experiments

Genes with a site, most supported first, continued:
TTC23L, TTC23L-AS1, RAD1, BRIX1, SLC38A9, KIF2A, ENSG00000288643, AC093523.1, CDK7, BTF3, ENSG00000272525, NSA2, GFM2, POC5, SCAMP1, SCAMP1-AS1, TENT2, AC026726.1, CCNH, ENSG00000285190, TMEM161B, TMEM161B-DT, GIN1, PPIP5K2, WDR36,
AC008572.1, SRP19, CSNK1G3, ENSG00000288766, LMNB1, LMNB1-DT, ETF1, ENSG00000289155, HSPA9, SRA1, APBB3, SLC35A4, IK, NDUFA2, MIR3655, HARS2, HARS1, ZMAT2, DELE1, TCOF1, RBM22, TNIP1, ENSG00000289970, MFAP3, FAM114A2,
THG1L, CLINT1, TTC1, SLU7, PANK3, RPL26L1, RPL26L1-AS1, ATP6V0E1, CPEB4, RMND5B, ZFP62, ENSG00000233937, EXOC2, ENSG00000271727, PRP4K, AL138831.1, RIOK1, CAGE1, BLOC1S5, BLOC1S5-TXNDC5, NOL7, ENSG00000261071, C6orf62, LINC02828, TRIM38,
H2BC11, H2BC12, ZNF184, AL021918.5, LINC01012, ZKSCAN8, ZKSCAN4, LINC02569, GNL1, PRR3, DHX16, DDX39B, SNORD84, DDX39B-AS1, NFKBIL1, ATP6V1G2, ATP6V1G2-DDX39B, SKIC2, NELFE, ATF6B, VPS52, RPS18, B3GALT4, KIFC1, CUTA,
RPS10, RPS10-NUDT3, RPL10A, OARD1, NFYA, RPL7L1, PEX39, CNPY3, ENSG00000287825, PEX6, ABCC10, YIPF3, POLR1C, NFKBIE, SUPT3H, CENPQ, MMUT, DST, BEND6, PRIM2, COX7A2, LYRM2, CD164, AL359711.2, FIG4,
AK9, ZUP1, ECHDC1, RPS12, SNORD101, AHI1, AHI1-DT, HEBP2, ENSG00000215878, ABRACL, FUCA2, GRM1, MTRF1L, TFB1M, ZDHHC14, AL117344.2, RSPH3, TAGAP-AS1, TCP1, MRPL18, SFT2D1, LOC100289495, ERMARD, DYNLT2, PSMB1,
PDCD2, DNAAF5, PRKAR1B, INTS1, PSMG3, PSMG3-AS1, NUDT1, MRM2, ENSG00000286192, EIF2AK1, MALSU1, CCDC126, TAX1BP1, TAX1BP1-AS1, MINDY4, SEPTIN7, SEPTIN7-DT, ANLN, MATCAP2, ENSG00000259826, CDK13, NUDCD3, PURB, AC004854.2, FASTKD4,
SEC61G, SEC61G-DT, CHCHD2, ERV3-1, ZNF92, ENSG00000289015, PMS2P3, TMEM120A, DMTF1, DMTF1-AS1, TMEM243, ENSG00000105793, ENSG00000280440, MTERF1, LOC112267986, CDK6-AS1, ARPC1B, ZNF789, ZNF394, ZKSCAN5, ZSCAN25, TRIM4, ZSCAN21, MCM7, AP4M1,
LAMTOR4, ENSG00000288976, TRAPPC14, PPP1R35, PPP1R35-AS1, TSC22D4, MOSPD3, PMPCB, DNAJC2, PSMC2, BPGM, MTPN, MRPS33, CDK5, SLC4A2, CHPF2, XRCC2, RBM33, RBM33-DT, AC009403.2, DNAJB6, FBXO25, MCPH1, MCPH1-DT, ERI1,
ASAH1, ENSG00000245281, NAT1, POLR3D, MIR320A, EGR3, CHMP7, ELP3, INTS9, HMBOX1, LEPROTL1, ENSG00000289334, DCTN6, DCTN6-DT, GTF2E2, GSR, UBXN8, ERLIN2, LOC102723701, PLPBP, ASH2L, IKBKB, IKBKB-DT, THAP1, ENSG00000286837,
SPIDR, LYN, CHCHD7, CSPP1, COPS5, OSGIN2, TMEM67, CFAP418, RPL30, ENSG00000288752, VPS13B, VPS13B-DT, RRM2B, ENSG00000246263, MED30, ZHX1, ZNF572, PHF20L1, TSNARE1, AC134682.1, MINCR, ZNF623, EXOSC4, AC109322.1, ENSG00000290230,
AK3, AL353151.2, KDM4C, ZDHHC21, HAUS6, ARHGEF39, CLTA, RNF38, AL512604.3, EBLN3P, ZCCHC7, LOC105376034, TOMM5, ENSG00000256966, TRMT10B, FRG1HP, C9orf40, ENSG00000203321, CKS2, SECISBP2, SPTLC1, FAM120AOS, MIRLET7A1HG, AOPEP, AL157936.1,
TSTD2, NCBP1, INIP, RAB14, RBM18, MRRF, ZBTB6, ZBTB26, RPL12, LRSAM1, FPGS, PTGES2, PTGES2-DT, URM1, GLE1, SPTAN1, LOC101929270, GPR107, ENSG00000289226, NUP214, SURF1, SURF2, REXO4, OFD1, TRAPPC2,
AP1S2, SYAP1, SAT1, SAT1-DT, LOC127933115, POLA1, RPGR, MED14, ENSG00000234636, USP11, ZNF41, ENSG00000196741, UXT, UXT-AS1, ZNF81, ZNF182, SPACA5, TBC1D25, RBM3, AC115618.1, AC231533.1, SLC35A2, OTUD5, ENSG00000288908, WDR45,
ENSG00000288053, PHF8, GNL3L, APEX2, LAS1L, IGBP1, LOC105373244, SNX12, PGK1, ATP7A, ENSG00000248503, CHM, CSTF2, TRMT2B, BTK, RPL36A, RPL36A-HNRNPH2, SLC25A53, PSMD10, ATG4A, NXT2, STEEP1, RNF113A, NDUFA1, CUL4B,
MCTS1, PABIR3, PABIR2, ZNF449, ZNF75D, BCAP31, ABCD1, IKBKG, G6PD, VAMP7, PEX10, PRDM2, EFHD2, LOC124903852, HNRNPR, ID3, ELOA, PNRC2, RSRP1, AL031432.3, MTFR1L, AL020996.1, PHACTR4, AL360012.1, RNU11,
HDAC1, SMIM12, AGO3, YBX1, ENSG00000285728, RNU5E-6P, ORC1, PRPF38A, YIPF1, ENSG00000290013, LRRIQ3, FPGT, FPGT-TNNI3K, USP33, ZNHIT6, SLC30A7, EEIG2, TAF13, PSRC1, AMPD2, GSTM4, DCLRE1B, AP4B1, VPS45, ENSG00000285184,
MLLT11, PSMB4, UBE2Q1, GBA1, ETV3, TAGLN2, F11R, DEDD, ENSG00000289141, NUF2, RGS5, LOC127814295, TMCO1, ENSG00000224358, SELL, FIRRM, METTL18, SCYL3, COP1, ENSG00000236021, FAM20B, ELK4, LINC00467, ENSG00000287033, CENPF,
DUSP10, SDE2, ENSG00000289341, GALNT2, TOMM20, SNORA14B, ZNF670-ZNF695, ZNF670, ZNF496, ZNF496-DT, ENSG00000289728, SH3BP5L, MIR3124, IDI1, TASOR2, PFKFB3, KIN, ATP5F1C, PHYH, PRPF18, PIP4K2A, PDSS1, SELENOOLP, ENSG00000279212, LOC124906892,
EPC1, CCDC7, ENSG00000286409, CREM, AL392046.1, BMS1, CSGALNACT2, CSGALNACT2-DT, CSTF2T, HERC4, SLC25A16, DDX50, TACR2, SGPL1, ENSG00000289738, PPP3CB, PPP3CB-AS1, POFUT4, ENSG00000279689, KIF20B, AL157400.3, MARCHF5, RRP12, AL355490.2, FBXW4,
AC010789.2, NFKB2, ITPRIP, SMNDC1, TRUB1, MTG1, RNH1, RASSF7, LMNTD2, PHRF1, ARFIP2, TIMM10B, ENSG00000283977, IPO7, SERGEF, LIN7C, BDNF-AS, EIF3M, QSER1, TRIM44, HSD17B12, ALKBH3, ENSG00000246250, DGKZ, CSTPP1,
SLC39A13, PSMC3, KBTBD4, NDUFS3, AGBL2, ENSG00000255139, PRPF19, ENSG00000257052, TUT1, ENSG00000255508, SNORA57, CSKMT, ENSG00000255432, C11orf98, LBHD1, UQCC3, BSCL2, MRPL49, FAU, FRMD8, RELA, RELA-DT, ANKRD13D, POLD4, PPP1CA,
TCIRG1, ENSG00000289908, FCHSD2, RAB6A, AP002770.1, CLNS1A, CWC15, KDM4D, BIRC2, ENSG00000288833, ALKBH8, NPAT, ATM, FDX1, SIK2, PIH1D2, NKAPD1, PTS, PAFAH1B2, ENSG00000254678, ARCN1, DPAGT1, ENSG00000289124, ARHGEF12, ZNF202,
ENSG00000290080, SPA17, SIAE, DCP1B, AC005342.1, ETV6, TM7SF3, STK38L, ERGIC2, PUS7L, IRAK4, TMEM117, PLEKHA8P1, ANO6, ENSG00000273015, ENSG00000289229, ARID2, PRKAG1, ENSG00000258017, TMBIM6, ATF1, SPRYD3, CSAD, ZNF740, MYG1,
MYG1-AS1, ORMDL2, SARNP, IKZF4, MYL6B, NACA, TSPAN31, MIRLET7I, LINC01465, RXYLT1, TMBIM4, ENSG00000228144, NUP107, LOC100507250, SART3, GLTP, AC007834.1, GIT2, PPP1CC, PLBD2, SDSL, GCN1, DYNLL1, SRSF9, P2RX4,
ENSG00000286586, RSRC2, KNTC1, ABCB9, OGFOD2, ENSG00000256028, SBNO1-AS1, KMT5A, SNRNP35, ZNF84, ZNF84-DT, MPHOSPH8, PAN3, N4BP2L2, PROSER1, NHLRC3, DHRS12, ENSG00000231856, PCDH9, BORA, MZT1, DIS3, PIBF1, NDFIP2, NDFIP2-AS1,
TGDS, LIG4, ANKRD10, UPF3A, OXA1L, OXA1L-DT, PSMB5, THTPA, RNF31, PSME2, ENSG00000259529, BAZ1A-AS1, TRAPPC6B, PNN, PNN-AS1, FKBP3, FANCM, DNAAF2, KLHDC2, RN7SL2, AL627171.1, ENSG00000282885, AL365295.1, DLGAP5, ENSG00000289626,
ADAM21, SYNJ2BP, SYNJ2BP-COX16, COQ6, FAM161B, ACYP1, SAMD15, TMED8, SEL1L, TDP1, NRDE2, LYSET, MOAP1, ENSG00000259066, CCNK, WARS1, WDR25, HSP90AA1, GOLGA8B, SRP14, SRP14-DT, MGA, MAPDA, LCMT2, GOLM2,
ENSG00000289277, SPG11, SLC28A2-AS1, AC051619.11, DNAAF4, DNAAF4-CCPG1, APH1B, USP3, RNU5A-1, RAB11A, THAP10, LRRC49, PPCDC, ENSG00000260483, PRMT2IP, COMMD4, SNUPN, LOC101929408, FBXO22, CIB2, IREB2, TMED3, ZFAND6, TLNRD1, AP3B2,
RAMAC, WDR73, SEMA4B, BLM, CRTC3-AS1, RCCD1, ENSG00000258384, CHD2, MIR3175, MEF2A, SELENOS, MPG, ANTKMT, RNPS1, ENSG00000260778, ENSG00000215154, LOC652276, PRSS27, LOC101929566, PKMYT1, ENSG00000288935, HAPSTR1, CLEC16A, BFAR, DCUN1D3,
LYRM1, LINC02175, SH2B1, TUFM, SPNS1, ENSG00000261067, AC009133.4, YPEL3, YPEL3-DT, AC074050.2, CLUHP3, CHD9, NUP93, NUP93-DT, CSNK2A2, ENSG00000260851, TERF2, NFAT5, MIR1538, DDX19A, DDX19A-DT, AP1G1, ATXN1L, ZFHX3-AS1, LINC01572,
WDR59, CDK10, LINC02166, DRC4, YWHAE, INPP5K, PITPNA-AS1, WDR81, CAMTA2, AC004771.3, DERL2, MIS12, RNASEK-C17orf49, BACC1, TMEM102, ZBTB4, ENSG00000181222, TP53, CNTROB, TRAPPC1, SCO1, ADPRM, DRG2, SACK1G, B9D1,
MAPK7, TMEM11, TMEM11-DT, TNFAIP1, IFT20, GOSR1, CRLF3, TEFM, NF1, MIR4733HG, MIR4733, MRM1, PSMB3, CWC25, MIR4727, SMARCE1, AC073508.3, MLX, EFTUD2, DNAAF19, HEXIM1, AC142472.1, TOB1, TOB1-AS1, NME1-NME2,
NME1, DGKE, C17orf67, TRIM25, AC015912.3, DCAF7, ENSG00000288894, CCDC47, DDX42, PSMC5, FTSJ3, DDX5, CEP95, NOL11, C17orf58, ABCA5, CDC42EP4, MIF4GD, MIF4GD-DT, MIR3678, SEPTIN9, TNRC6C, AFG3L2, PSMG2, CEP76,
ESCO1, SS18, TRAPPC8, AC009831.1, ZNF396, HDHD2, CXXC1, ME2, TXNL4A, POLRMT, PLK5, AC027307.1, KLF16, AP3D1, ENSG00000288906, NCLN, CATSPERD, LONP1, VMAC, ENSG00000267314, MLLT1, GPR108, TRIP10, ENSG00000267986, ENSG00000196605,
EIF3G, DNMT1, PRKCSH, ODAD3, ZNF653, ENSG00000267477, ZNF823, FBXW9, DDX39A, BABAM1, ENSG00000269307, RPL18A, ENSG00000269145, GDF15, ENSG00000213999, ENSG00000064489, RFXANK, BORCS8, ZNF430, ZNF493, ZNF675, ZNF254, URI1, GPATCH1, ZNF302,
SCGB2B2, ENSG00000279329, U2AF1L4, ENSG00000188223, PSENEN, ENSG00000267120, PROSER3, TBCB, POLR2I, ZNF529, ZNF529-AS1, ZNF790, ZNF420, AC010632.1, ZNF570, ZNF569, TSLIG3C, MAP4K1, EIF3K, SARS2, MRPS12, GMFG, SAMD4B, AC011445.2, HNRNPUL1,
ENSG00000213904, ZNF223, ZNF284, AP2S1, NOP53, NUCB1, RPS11, ENSG00000268889, ZNF841, ZNF808, LOC137778871, ZNF888, ENSG00000269646, ZNF321P, ZNF845, LENG1, ENSG00000267265, HSPBP1, RPL28, ZSCAN5A, ZSCAN5A-AS1, ZNF264, ZNF805, ZNF547, TRAPPC2B,
ENSG00000268133, ZNF530, ZNF134, ZNF776, ZNF606, ZNF606-AS1, ZNF274, RPS5, MIR4754, ZNF446, AC012313.7, MZF1, RPL23AP79, RRM2, FLJ33534, CIMIP5, DDX1, HS1BP3, PPM1G, CCDC121, GPN1, TRMT61B, WDR43, BIRC6, SRSF7,
GEMIN6, MAP4K3, MAP4K3-DT, PRKCE, FOXN2, LOC105374593, AHSA2P, MDH1, WDPCP, AFTPH, ENSG00000260101, MEIS1, SNRNP27, SNRPG, ALMS1, ENSG00000285068, MOB1A, TTC31, CCDC142, USP39, C2orf68, RPIA, TSLIG2, ENSG00000272994, DBI,
C2orf76, TMEM185B, RALB, SAP130, FAM168B, RAB3GAP1, RBMS1, MIR4785, SCN2A, METTL5, HAT1, NFE2L2, AC079305.1, ENSG00000237298, CWC22, DNAJC10, WDR75, ENSG00000288866, HIBCH, ORC2, ENSG00000183308, CARF, WDR12, NDUFS1, EEF1B2,
AAMP, PNKD, RNF25, STK36, CAB39, LRRFIP1, UBE2F, UBE2F-SCLY, PER2, ENSG00000283635, ASB1, AC016999.1, CAPN10, CAPN10-DT, GPR35, ZCCHC3, CSNK2A1, FAM110A, ITPA, ENSG00000289494, CDC25B, ANKEF1, CFAP61, CRNKL1, XRN2,
AL117332.1, ASXL1, EIF2S2, GGT7, ROMO1, NFS1, TTI1, RPRD1B, SNHG11, LPIN3, LINC01260, ZMYND8, ENSG00000289848, PTPN1, ZFP64, STX16, STX16-NPEPL1, CABLES2, NKAIN4, ARFGAP1, UCKL1, USP16, AF129075.2, AP001432.1, HMGN1,
AP1B1, ENSG00000290778, RNF185, MIR3928, MCM5, POLR2F, C22orf23, CSNK1E, RPL3, SNORD43, MIEF1, ATF4, ADSL, ENSG00000284431, MRTFA, C22orf46P, POLDIP3, Z93241.1, RNU12, TRMU, HDAC10, SYCE3, RABL2B, RPL23AP82, EDEM1,
AC026202.2, AC026202.3, THUMPD3, AC026191.1, MTMR14, SGO1, ENSG00000231304, UBE2E1, ENSG00000223791, CMTM6, DYNC1LI1, UBP1, PLCD1, RPSA, ZNF619, TRAK1, ZBTB47, LIMD1, PTPN23, PTPN23-DT, SMARCC1, DHX30, ARIH2, ARIH2OS, GMPPB,
GNAI2, PHF7, BAP1, GLT8D1, SPCS1, ARHGEF3, AC097358.2, PSMD6, SENP7, RPL24, ENSG00000244119, CBLB, ENSG00000288848, ZDHHC23, AC128687.2, POGLUT1, UMPS, ENSG00000288713, OSBPL11, ABTB1, U2SURP, U2SURP-AS1, COMMD2, MBNL1, MBNL1-AS1,
CCNL1, TERC, Telomerase-vert, PHC3, PSMD2, EIF4G1, POLR2H, CCDC50, TNIP2, SLC75A1, ENSG00000249673, DHX15, SMIM20, SRP72, ENSG00000289393, HNRNPD, ENSG00000272677, PLAC8, HELQ, MRPS18C, STPG2, TBCK, AIMP1, OSTC, C4orf33,
ENSG00000151611, DDX60L, AADAT, FBXO8, CEP44, CDKN2AIP, TRAPPC11, RWDD4, SLC25A4, LRP2BP, ANKRD37, FRG1, FRG1-DT, MTRR, FASTKD3, C5orf22, DROSHA, NIPBL, NIPBL-DT, NUP155, AC008875.1, TMEM267, AC114956.3, NNT, ENSG00000248092,
SREK1, AC025442.1, PIK3R1, AK6, RAD17, TAF9, ANKRD31, AP3B1, HOMER1, AC009126.1, PGGT1B, AC008494.3, HSPA4, AC113410.4, PAIP2, ANKHD1-DT, ANKHD1, ANKHD1-EIF4EBP3, RNF14, LARS1, HMGXB3, TIGD6, SLC36A1, HAVCR2, MED7,
NOP16, HIGD2A, PHYKPL, MAML1, RACK1, SNORD95, SERPINB1, PSMG4, AL138831.2, ENSG00000288904, PAK1IP1, C6orf52, TMEM14B, TMEM14B-DT, ENSG00000272162, NUP153, ENSG00000272269, DEK, CDKAL1, H4C3, H4C8, ENSG00000289447, ABT1, ZNF165, AL121944.1,
ZSCAN16, AL358933.1, ZSCAN16-AS1, PPP1R11, TRIM39, HCG18, ENSG00000270604, HLA-E, MRPS18B, PPP1R10, APOM, BAG6, C6orf47, GPANK1, CSNK2B, ENSG00000263020, CLIC1, PFDN6, WDR46, MIR6834, DAXX, ITPR3, SNRPC, TAF11, ANKS1A,
MRPS10, TRERF1, KLHDC3, MEA1, MRPS18A, HSP90AB1, EFHC1, TRAM2, TRAM2-AS1, EEF1A1, ENSG00000229862, FBXL4, PNISR, ENSG00000228506, SMPD2, PPIL6, WASF1, CDC40, CDK19, RPF2, LAMA2, REPS1, LTV1, PPIL4, EZR,
IGF2R, PACRG, PRKN, ENSG00000226445, FAM120B, ZFAND2A, ZFAND2A-DT, RNF216, RAC1, DAGLB, ENSG00000290835, C1GALT1, ARL4A, ANKMY2, ENSG00000227014, HERPUD2, HERPUD2-AS1, CCM2, VOPP1, CCT6P1, LINC03006, CCT6A2P, CRCP, ENSG00000290090, RABGEF1,
AC027644.3, TYW1B, BCL7B, CLDN12, ENSG00000273299, ZBED8L, ZNF3, POP7, SRRT, PLOD3, ZNHIT1, ALKBH4, LRWD1, MIR5090, FBXL13, ARMC10, ENSG00000228393, RINT1, SYPL1, LSM8, ZNF800, RBM28, RNU7-27P, IRF5, AHCYL2,
UBN2, PARP12, NDUFB2, NDUFB2-AS1, SSBP1, WEE2-AS1, PDIA4, TMUB1, NOM1, NCAPG2, ESYT2, ERICH1, MSRA, ENSG00000260093, AC034111.2, FDFT1, AC069185.1, TNFRSF10B, TNFRSF10B-AS1, CHILL1, EXTL3, EXTL3-AS1, POFUT3, BRF2, EIF4EBP1,
BAG4, LSM1, NSD3, AC087623.2, GOLGA7, SLC20A2, SMIM19, UBE2V2, RPS20, SNORD54, ENSG00000253603, ENSG00000245910, IMPA1, RBIS, OXR1, AC083843.2, ENSG00000289405, SLC45A4, JRK, SLC52A2, FBXL6, ZNF251, ZNF34, RPL8, MIR6850,
ZNF517, ZNF252P-AS1, ZNF252P, PUM3, ENSG00000289552, CDC37L1, CDC37L1-DT, PLGRKT, UHRF2, DMAC1, CAAP1, TZMP1, TOPORS, ENSG00000288684, NFX1, NUDT2, KIF24, SPAG8, KIF27, ENSG00000158169, ZNF367, SMC2, ELP1, ABITRAM, SNX30,
SNX30-DT, NR6A1, RPL35, ZBTB34, ZNF79, BBLN, DYNC2I2, ZER1, ASB6, TOR1B, ENSG00000224988, UCK1, SETX, SURF6, PMPCA, ENTR1, ENSG00000148362, SSNA1, ANAPC2, NELFB, AKAP17A, PHKA2, ENSG00000286724, CXorf38, KRABD4,
MAGED1, VCF2, ZC4H2, YIPF6, ENSG00000289038, UPRT, ABCB7, SH3BGRL, HMGN5, GLA, HNRNPH2, LL0XNC01-250H12.3, ALG13, RPL39, LOC107985694, MTMR1, UBE2J2, ACAP3, PUSL1, C1orf174, LINC01134, RPL22, ACOT7, CAMTA1, ENSG00000237436,
H6PD, LZIC, NMNAT1, AL357140.2, KIAA2013, DNAJC16, DDI2, NECAP2, RNU1-1, AL137802.2, BX284668.6, ENSG00000290122, RCC2, ENSG00000290096, UBR4, EMC1-AS1, USP48, HMGCL, FUCA1, GPN2, NUDC, KDF1, STX12, AL020997.2, GMEB1,
SRSF4, TXLNA, TMEM35B, ENSG00000284773, MEAF6, MTF1, INPP5B, MYCBP, ENSG00000273637, NDUFS5, ZFP69, P3H1, C1orf50, ENSG00000283580, CDC20, CDC20-DT, CCDC24, DMAP1, KIF2C, TOE1, MUTYH, NASP, ENSG00000289407, OSBPL9, BTF3L4,
JAK1, SERBP1, CRYZ, TYW3, RABGGTB, SNORD45C, ZZZ3, SH3GLB1, CLCA4-AS1, ZNF326, ENSG00000228175, DNTTIP2, ABCD3, AC118469.2, PRMT6, PRPF38B, ENSG00000290126, RBM15, RBM15-AS1, LAMTOR5, LAMTOR5-AS1, LOC101928718, DDX20, SIKE1, MAN1A2,
RNVU1-2A, POLR3GL, ANKRD34A, MRPS21, PRPF3, MCL1, LOC107985203, INTS3, GATAD2B, LOC101928059, CRTC2, SLC39A1, CREB3L4, JTB, JTB-DT, HAX1, PYGO2, ENSG00000271380, FLAD1, DPM3, GBA1LP, RUSC1, RUSC1-AS1, MSTO1, RIT1,
LMNA, TSACC, CCT3, MIR9-1HG, IQGAP3, NAXE, ARHGEF11, PEX19, ITLN2, AL592295.4, AL592295.5, DUSP12, VAMP4, RC3H1, RC3H1-DT, C1orf220, QSOX1, MR1, RNASEL, NPL, IVNS1ABP, ENSG00000273004, GLRX2, RNPEP, PPP2R5A,
SMYD2, GPATCH2, SPATA17, RRP15, DISP1, RN7SKP49, NVL, PYCR2, ENSG00000255835, SNAP47, JMJD4, GUK1, ENSG00000289377, ARID4B, GGPS1, B3GALNT2, LGALS8, LGALS8-AS1, KMO, COX20, BX323046.2, LINC02897, PFKFB3-AS1, DHTKD1, PTER,
ABI1, ENSG00000289412, CUL2, ERCC6, TIMM23B-AGAP6, TIMM23B, PARG, ENSG00000226200, ZWINT, LOC124902546, CCDC6, ADO, CTNNA3, VPS26A, FAM241B, ENSG00000289592, ECD, FAM149B1, NDST2, SAMD8, RPS24, PPIF, IDE, KIF11, FRA10AC1,
NOC3L, PAWRP1, TM9SF3, BLOC1S2, HIF1AN, MRPL43, TWNK, NPM3, OGA, KCNIP2-AS1, NT5C2, ATE1, ENSG00000226864, C10orf88, BUB3, MKI67, SIRT3, PSMD13, HRAS, DENND2B, ZNF143, ZNF143-AS1, CTR9, ZBED5, ZBED5-AS1,
RPS13, DNAJC24, DCDC1, CSTF3, CSTF3-DT, ACCS, ENSG00000254427, PHF21A, DDB2, SLC39A13-AS1, MTCH2, NUP160, SELENOH, ENSG00000254732, OSBP, PATL1, MRPL16, DDB1, TKFC, TMEM216, FTH1, ENSG00000279491, MTA2, ROM1, EML3,
ZBTB3, STX5, STX5-DT, SPINDOC, FKBP2, LOC114841035, BAD, GPR137, ESRRA, SYVN1, POLA2, ENSG00000285816, AP000944.6, ENSG00000289883, ZNRD2, ENSG00000260233, ENSG00000290026, MUS81, AP006287.2, PACS1, RAB1B, ENSG00000254762, AP003419.2, CDK2AP2, ENSG00000289343,
IGHMBP2, MRPL21, FAM168A, C2CD3, PPME1, SERPINH1, THAP12, GVQW3, NDUFC2, NDUFC2-KCTD14, USP35, KCTD21, PCF11, TMEM126A, CEP295, MED17, MTMR2, TMEM123, DCUN1D5, ZW10, HYOU1, H2AX, CCDC15, CCDC15-DT, TMEM218,
ENSG00000289631, HYLS1, PRDM10, PRDM10-DT, FBXL14, TEAD4, PARP11, TIGAR, FERRY3, RAD51AP1, LRRC23, ENSG00000111671, RPL13P5, MAGOHB, DERA, C2CD5, ENSG00000250166, DNAI7, ETFRF1, INTS13, FGFR1OP2, KLHL42, MANSC4, CCDC91, AC022364.1,
RESF1, ENSG00000255760, GXYLT1, RPAP3, ENSG00000257433, ASB8, ZNF641, AC090115.1, CACNB3, LMBR1L, LARP4, LETMD1, ATG101, EIF4B, TNS2, TNS2-AS1, ATP5MC2, PYM1, PA2G4, RPL41, STAT2, NEMP1, OS9, AGAP2-AS1, CTDSP2,
LEMD3, LOC124902953, SAXO6, SLC35E3, ENSG00000257818, FRS2, FAABTP, PPP1R12A, PPP1R12A-AS1, ENSG00000139323, POC1B-GALNT4, NEDD1, HSP90B1, TTC41P, MIR3652, USP30, KCTD10, UBE3B, FAM222A, ATP2A2, SPRING1, RNFT2, FBXW8, RAB35, RAB35-AS1,
COX6A1, ENSG00000111780, POP5, KDM2B, RHOF, PSMD9, ENSG00000256950, AC069503.4, VPS37B, ARL6IP4, AACS, PXMP2, POLE, ENSG00000256632, ZNF605, LOC124903064, SAP18, LOC124900339, ENSG00000186184, SLC46A3, UBL3, SUPT20H, COG6, SLC25A15, VWA8,
VWA8-AS1, NUFIP1, GPALPP1, RB1, RB1-DT, FNDC3A, NEK5, LOC101929657, NEK3, MRPS31P5, VPS36, TDRD3, ABCC4, BIVM, POGLUT2, BIVM-ERCC5, ABHD13, PCID2, CUL4A, CDC16, CHAMP1, TEP1, PIP4P1, PNP, METTL17,
EMC9, GMPR2, NEDD8, NEDD8-MDP1, KHNYN, CBLN3, HECTD1, ENSG00000151327, RPS29, LRR1, ENSG00000214900, L2HGDH, GMFB, GCH1, FBXO34, FBXO34-AS1, ARID4A, PSMA3-AS1, PPM1A, WDR89, LOC105370532, ESR2, AL161756.1, EXD2, RIOX1,
PTGR2, ENSG00000258653, NPC2, ISCA2, DLST, EIF2B2, IFT43, GPATCH2L, AC016526.4, ANGEL1, IRF2BPL, AC007686.3, POMT2, GSTZ1, SNW1, SLIRP-OT1, TTC8, EFCAB11, SNHG10, CYP46A1, ENSG00000258982, YY1, ZNF839, EIF5, ENSG00000291313,
BAG5, COA8, ENSG00000256500, NIPA2, LPCAT4, KNSTRN, CHST14, RPAP1, EHD4, PLA2G4E-AS1, TMEM62, SERINC4, HYPK, WDR76, AFG2B, TRPM7, LOC128092252, ARPP19, AC018904.2, ADAM10, ENSG00000286897, MINDY2, MINDY2-DT, RNF111, ENSG00000259238,
BNIP2, LACTB, PDCD7, RNU5B-1, SLC24A1, INTS14, MAP2K1, ZWILCH, RPL4, MAP2K5, MAP2K5-DT, RNU6-1, ARIH1, ENSG00000261423, IMP3, AC105020.6, SNX33, MTHFS, AC015871.7, ST20-MTHFS, ENSG00000288604, ABHD17C, ENSG00000277782, EFL1, SAXO2,
AEN, NGRN, ENSG00000275674, IQGAP1, ENSG00000272888, ENSG00000288872, LYSMD4, LINS1, ASB7, LUC7L, FAM234A, PGAP6, RPL23AP5, RAB40C, METTL26, UBE2I, AC120498.9, PGP, LOC124903629, ZNF205, ZNF213, ZNF213-AS1, ZNF200, LINC00921, ENSG00000290183,
ZNF597, DNAAF8, ANKS3, ENSG00000260338, LITAF, SNX29, NPIPB2, CEP20, COQ7, COQ7-DT, GDE1, METTL9, ZKSCAN2, ZKSCAN2-DT, PAGR1, TBC1D10B, DCTPP1, FBRS, SRCAP, SRCAP-AS1, ENSG00000280211, FBXL19, FBXL19-AS1, FUS, AKTIP,
OGFOD1, NUDT21, KATNB1, ACD, PARD6A, GFOD2, THAP11, NUTF2, CENPT, EDC4, ENSG00000261884, EXOSC6, CMTR2, LOC102723786, ZNF23, ENSG00000247324, ZNF19, ADAT1, ATMIN, ENSG00000260213, C16orf46, ENSG00000245059, GCSH, ENSG00000260643, ENSG00000284512,
SDR42E1, COTL1, ZDHHC7, GINS2, AC126696.1, RPL13, ENSG00000200084, ZNF276, MC1R, LIAT1, LOC105371430, GEMIN4, DBIL5P, CRK, EMC6, TAX1BP3, HASPIN, RNF167, SLC25A11, ENSG00000262678, ZNF232, ZNF232-AS1, DLG4, KCTD11, NAA38,
PER1, RANGRF, SLC25A35, NCOR1, PIGL, COPS3, GID4, ATPAF2, TRIM16L, PIGS, BLTP2, NEK8, SSH2, EFCAB5, UTP6, ENSG00000277511, PSMD11, CCT6B, ZNF830, MIR4734, AC006449.6, CISD3, MED1, STARD3, ORMDL3,
LRRC3C, AC090844.2, CCR7, EIF1, ACLY, STAT5B, AC099811.5, HROB, UBTF, AC003102.1, ENSG00000288877, ENSG00000233483, ENSG00000267278, LUC7L3, NME2, SRSF1, ENSG00000266086, ENSG00000279069, SMG8, DHX40, USP32, CYB561, TACO1, CEP112, COG1,
VCF1, MTNAP1, FDXR, MRPL58, ARMC7, JPT1, MFSD11, SRSF2, SLC26A11, SGSH, RNF213, ACTG1, FAAP100, AC139530.1, ENSG00000262660, MRPL12, GPS1, RFNG, CCDC57, CSNK1D, ENSG00000287737, AC132872.1, LINC01970, TEX19, YES1,
AP000894.4, ENSG00000262001, NDUFV2, ENSG00000265257, ENSG00000288939, NAPG, CEP192, ENSG00000266969, ABHD3, IMPACT, RMP24, ENSG00000278986, PIK3C3, ATP5F1A, HAUS1, TXNL1, ZCCHC2, KDSR, KDSR-DT, TMX3, BSG, ENSG00000267751, RNF126, TMEM259, RNU6-2,
NDUFS7, ADAT3, SCAMP4, GADD45B, MIR7850, AC092068.1, ZNF57, ZBTB7A, TICAM1, DUS3L, ZNF121, ZNF561, ZNF561-AS1, ZNF562, PPAN, PPAN-P2RY11, TYK2, CDC37, MIR1181, DOCK6, ZNF700, ENSG00000267179, RNASEH2A, FARSA, PODNL1,
DCAF15, AC005785.1, TPM4, MED26, ENSG00000141979, OCEL1, ENSG00000279300, MAP1S, SSBP4, ENSG00000266904, ZNF56P, ZNF431, ZNF100, ZNF43, ZNF724, ENSG00000269107, ENSG00000283201, AC092329.4, ZNF91, AC092279.1, LINC00662, LINC02987, KMT2B, IGFLR1, ZNF461,
ZNF585A, ZNF573, ENSG00000267422, ACTN4, ECH1, HNRNPL, ENSG00000288919, ZNF780B, CCDC97, LOC105372401, TMEM91, EXOSC5, BCKDHA, DMAC2, GRIK5, DEDD2, CIC, MEGF8, GEMIN7, ENSG00000267348, PPP1R37, VASP, QPCTL, SNRPD2, IRF2BP1,
CALM3, PPP5D1P, SAE1, LOC124904731, CARD8, CARD8-AS1, MAMSTR, PPFIA3, C19orf73, PRR12, AP2A1, FUZ, PNKP, AKT1S1, ZNF175, ENSG00000289967, ZNF432, AC011468.5, ZNF836, ENSG00000267827, AC010320.1, ZNF528, ZNF528-AS1, ENSG00000291131, ZNF813,
MYADM, UBE2S, NAT14, ZNF580, ZNF304, AC005261.2, ZNF773, ZNF549, ZNF416, ZNF587, ZNF256, ENSG00000232098, ZNF584, ENSG00000267858, TMEM18, TMEM18-DT, TRAPPC12, ITGB1BP1, CPSF3, PDIA6, RDH14, LINC01376, MIR4757, WDR35, WDR35-DT,
ATAD2B, UBXN2A, WDCP, TMEM214, ZNF513, MRPL33, MEMO1, TTC27, DHX57, MORN2, SOS1, SRBD1, RHOQ, ATP6V1E2, ERLEC1, ENSG00000115239, VRK2, AC068193.1, USP34, USP34-DT, LOC105369167, CCT7, FBXO41, ENSG00000257800, RTKN,
MOGS, AC005041.5, AUP1, HTRA2, POLR1A, PTCD3, KRCC1, STARD7, ENSG00000204685, TSGA10, TXNDC9, EIF5B, CNOT11, SLC67A2, TMEM182, UXS1, LIMS1, GCC2-AS1, INSIG2, IWS1, LINC02572, ENSG00000286957, MCM6, MMADHC, MMADHC-DT,
NR4A2, ACVR1, UPP2, OLA1, IFT70A, NUP35, OSGEPL1, OSGEPL1-AS1, NEMP2, NEMP2-DT, STAT1, HSPE1, HSPE1-MOB4, AC064836.3, BMPR2, ENSG00000223725, CREB1, METTL21A, GLB1L, STK16, DNPEP, GMPPA, AC053503.5, MRPL44, AGFG1,
MIR5703, SP100, ARMC9, COPS7B, COPS8, COPS8-DT, SCLY, HDLBP, SEPTIN2, SDCBP2, NOP56, MIR1292, ADISSP, MAVS, RNF24, JAG1, TASP1, SNX5, MGME1, NAA20, CST3, PYGB, PDRG1, KIF3B, ENSG00000287850,
CDK5RAP1, ENSG00000288878, CBFA2T2, AHCY, UQCC1, RPN2, MROH8, AL109614.1, BLCAP, SNHG17, L3MBTL1, TTPAL, SERINC3, DBNDD2, NCOA5, ZNFX1, ZFAS1, SNORD12C, ENSG00000274760, ENSG00000277830, STMN3, DNAJC5, IFNAR1, ENSG00000289238, ITSN1,
CRYZL1, PDXK, PTTG1IP, ENSG00000289009, CRKL, LZTR1, AC002470.1, SDF2L1, PPM1F, ENSG00000224086, PRAME, PRAME-AS, CHEK2, HSCB, DUSP18, LIMK2, ENSG00000213888, Z82244.1, MYH9, LGALS1, TNRC6B, ENSG00000261202, L3MBTL2, TTLL12, CDPF1,
ENSG00000289858, LINC00898, EPIC1, TUBGCP6, ENSG00000288871, ARSA, ENSG00000289244, SETMAR, VHL, SEC13, CHCHD4, TMEM43, NR2C2, FGD5-AS1, HACL1, BTD, DPH3, OXNAD1, RPL15, NKIRAS1, ENSG00000265028, ENSG00000272554, MLH1, EPM2AIP1, EXOG,
LOC105377035, ZNF35, CCDC12, ELP6, QARS1, RHOA, TCTA, ENSG00000290318, MANF, ENSG00000288988, TEX264, LOC124906237, ACTR8, IL17RD, CHMP2B, ARL6, TBC1D23, AC129803.1, TRMT10C, ZBTB11, ZBTB11-AS1, GTPBP8, AC074044.1, GSK3B-DT, LRRC58,
BTNL12P, PARP9, DTX3L, CCDC14, SLC41A3, SLC41A3-AS1, SEC61A1, EEFSEC, MRPL3, LOC105374114, DNAJC13, MSL2, SLC25A36, PLS1, PLSCR1, SIAH2, ENSG00000289005, GMPS, LEKR1, KPNA4, KRT8P12, PDCD10, TNIK, ENSG00000279673, ECT2,
ZMAT3, PARL, RPSAP31, ENSG00000283765, ABCF3, ALG3, EEF1AKMT4, EEF1AKMT4-ECE2, MAGEF1, LOC107986163, MAP3K13, EIF4A2, AC112907.3, RFC4, LPP, LPP-AS2, TFRC, FBXO45, WDR53, ENSG00000232065, TACC3, TMEM129, LETM1, LYAR, ZBTB49,
BLOC1S4, GRPEL1, LAP3, RFC1, SMIM14, SMIM14-DT, FIP1L1, ENSG00000282278, LNX1, CLOCK, GRSF1, MOB1B, MOB1B-AS1, USO1, NUP54, ENSG00000286074, CCNI, ENSG00000289496, CCNG2, MRPL1, HNRNPDL, THAP9, THAP9-AS1, ABRAXAS1, PYURF,
PIGY, PIGY-DT, HERC3, TIGD2, SMARCAD1, SMARCAD1-DT, MTTP, TRMT10A, ENSG00000246560, AP1AR, ENSG00000260526, ARLN, MAD2L1, ENSG00000250938, BBS12, ENSG00000224786, LINC02615, ELF2, USP38, USP38-DT, AC097372.1, GATB, PLRG1, RAPGEF2, SPCS3,
SPCS3-AS1, ENSG00000289149, CASP3, PRIMPOL, GOLPH3, ENSG00000272086, RICTOR, ENSG00000289196, ANXA2R, ZBTB35, GPBP1, ENSG00000289152, TRIM23, TRAPPC13, SHLD3, CCNB1, AC010273.2, FCHO2, MTX3, MSH3, DHFR, ZCCHC9, CKMT2-AS1, RASA1, LYSMD3,
AC123595.1, AC123595.2, SLF1, KIAA0825, AC025766.1, RFESD, FBXL17, TMED7, TMED7-TICAM2, COMMD10, ENSG00000271918, PHAX, ZCCHC10, ENSG00000287054, DDX46, HNRNPA0, KDM3B, ENSG00000289267, CYSTM1, RELL2, FCHSD1, YIPF5, KCTD16, RBM27, RBM27-POU4F3,
SLC26A2, ATOX1, GALNT10, CCNG1, ENSG00000254186, RARS1, ENSG00000288737, FAF2, RNF44, RAB24, PRELID1, DDX41, MGAT1, ENSG00000280161, MYLK4, FAM50B, SSR1, ENSG00000145979, ENSG00000289257, SIRT5, RANBP9, MCUR1, FAM8A1, ENSG00000286885, RNF144B,
CARMIL1, H2AC6, H2BC4, ENSG00000291336, ENSG00000291338, LINC00240, H2BC17, H2AC17, ENSG00000226314, SCAND3, TRIM26, RPP21, ABCF1, ENSG00000290047, HCG20, VARS1, SLC39A7, RXRB, RGL2, ENSG00000289100, SYNGAP1, ZBTB9, ENSG00000274259, SMIM29-AS1, SMIM29,
RNF8, SAYSD1, BYSL, MED20, ENSG00000288721, CCND3, TAF8, RRP36, ZNF318, ENSG00000287055, TMEM14A, FBXO9, LOC128031835, CDC50A, TMEM30A-DT, TTK, DOP1A, PGM3, RWDD2A, CEP162, ENSG00000111850, AFG1L, AMD1, SLC60A2, SLC60A2-DT,
FRK, DCBLD1, SERINC1, PKIB, ENSG00000279114, HDDC2, STX7, PEX7, PEX3, ADAT2, RNA5SP221, TAB2, FBXO5, AL080276.2, SCAF8, WDR27, C6orf120, ENSG00000285733, COX19, GNA12, RNF216P1, RBAK, RBAK-RBAKDN, ACTB, AIMP2,
PMS2, USP42, ZDHHC4, ZNF12, PHF14, ETV1, NUP42, HNRNPA2B1, CBX3, HOXA4, KBTBD2, RALA, AC004837.4, MPLKIP, SUGCT, C7orf25, COA1, POLR2J4, ENSG00000273432, ENSG00000290872, POLM, PPIA, SEPTIN7P2, ENSG00000291208, HUS1,
ZNF680, ZNF107, ZNF138, LINC00174, LINC03011, ENSG00000289177, GTF2IRD1P1, SBDS, TYW1, ENSG00000225969, ABHD11, HSPB1, ENSG00000289059, SLC25A13, SDHAF3, ZNF655, ENSG00000272647, COPS6, ZCWPW1, MEPCE, GNB2, IFT22, PRKRIP1, CTB-30L5.1, ING3

Transcription factor: ELF1 (E74 like ETS transcription factor 1)
